Organism: Danio rerio
Source: Gene Ontology annotations
Aspect: biological process
Evidence codes: IBA biological aspect of ancestor; IEA electronic annotation; ISS sequence or structural similarity

Genes annotated directly (4):
- terf2ip (telomeric repeat binding factor 2, interacting protein): involved in, ISS
- shld2 (shieldin complex subunit 2): involved in, IBA
- rtel1 (regulator of telomere elongation helicase 1): involved in, IBA; IEA
- tex15 (testis expressed 15, meiosis and synapsis associated): involved in, IEA

Further genes annotated to more specific terms (15):
actr2a, actr2b, cgasa, firrm, hdgfl2, helb, klhl15, mrnip, parpbp, pias4a, polq, rnf8, skp2, tp53bp1, wdr48b

GO term: regulation of double-strand break repair via homologous recombination
Any process that modulates the frequency, rate or extent of the error-free repair of a double-strand break in DNA in which the broken DNA molecule is repaired using homologous sequences.
Identifier: GO:0010569
Parent terms: is a regulation of DNA recombination; is a regulation of double-strand break repair
Regulates: regulates double-strand break repair via homologous recombination
Child terms with annotated genes: positive regulation of double-strand break repair via homologous recombination (8); negative regulation of double-strand break repair via homologous recombination (7)
